Organism: Danio rerio
Source: Gene Ontology annotations
Aspect: biological process
Evidence codes: IEA electronic annotation

Genes annotated directly (1):
- pdgfrb: involved in, IEA

GO term: platelet-derived growth factor receptor-beta signaling pathway
The series of molecular signals initiated by the binding of a ligand to a beta-type platelet-derived growth factor receptor (PDGFbeta) on the surface of a signal-receiving cell, and ending with the regulation of a downstream cellular process, e.g. transcription.
Identifier: GO:0035791
Synonyms: betaPDGF receptor signaling pathway; PDGF receptor-beta signaling pathway; PDGFR-beta signaling pathway; platelet-derived growth factor receptor-beta signalling pathway
Parent terms: is a platelet-derived growth factor receptor signaling pathway
